Disease: bronchiectasis
Species: Caenorhabditis elegans
Database: Alliance of Genome Resources disease annotations
Description: A bronchial disease that is a chronic inflammatory condition of one or more bronchi or bronchioles marked by dilatation and loss of elasticity of the walls resulting from damage to the airway wall leading to the formation of small sacs on the bronchial wall and impairment of cilia mobility in the lung. Inflammation of the bronchial wall increases mucus secretion which serves as a breeding ground for bacteria. Bronchiectasis is caused by repeated respiratory infections, immune deficiency disorders, hereditary disorders (cystic fibrosis or primary ciliary dyskinesia), mechanical factors (inhaled object or a lung tumor) or inhaling toxic substances.
Identifier: DOID:9563
Synonyms: bronchiectases; Polynesian bronchiectasis
Parent terms: is a bronchial disease
Child terms with annotated genes: Kartagener syndrome (2); bronchiectasis 1 (9); bronchiectasis 2 (5); bronchiectasis 3 (5)
Evidence codes: IEA electronic annotation

Associated genes (4):
- haf-7 (HAlF transporter (PGP related)): implicated via orthology, IEA based on TAP1 (Hsa)
- haf-8 (HAlF transporter (PGP related)): implicated via orthology, IEA based on TAP1 (Hsa)
- cht-1 (putative endochitinase): implicated via orthology, IEA based on CHIT1 (Hsa)
- K03B8.6 (uncharacterized protein): marker via orthology, IEA based on MMP9 (Hsa)

Further genes annotated to more specific terms (11):
apb-1, asic-1, asic-2, deg-1, del-1, del-4, mec-10, mec-4, slt-1, unc-105, unc-8
